# regulation of clathrin coat assembly

Organism: Mus musculus
Source: Gene Ontology annotations
Aspect: biological process
Evidence codes: IEA electronic annotation; ISO sequence orthology; ISS sequence or structural similarity

Any process that modulates the frequency, rate or extent of clathrin coat assembly.

Genes annotated directly (2):
- Dnajc6 (DnaJ heat shock protein family (Hsp40) member C6): involved in, ISS; IEA; ISO
- Gak (cyclin G associated kinase): involved in, ISS; ISO

Further genes annotated to more specific terms (5):
- Epn1 (epsin 1)
- Caly (calcyon neuron-specific vesicular protein)
- Syt11 (synaptotagmin XI)
- Snap91 (synaptosomal-associated protein 91)
- Hip1r (huntingtin interacting protein 1 related)

Identifier: GO:1905443
Synonyms: regulation of clathrin cage assembly
Parent terms: is a regulation of protein-containing complex assembly
Regulates: regulates clathrin coat assembly
Child terms with annotated genes: negative regulation of clathrin coat assembly (1); positive regulation of clathrin coat assembly (4)
